microRNA set: cell population proliferation (GO:0008283)
Species: Mus musculus
Database: miEAA, GO Annotations indirect mature

microRNAs (356):
mmu-miR-185-5p, mmu-miR-106a-5p, mmu-miR-466f-3p, mmu-miR-125a-5p, mmu-miR-30a-5p, mmu-miR-384-5p, mmu-miR-3095-3p, mmu-miR-3066-5p, mmu-miR-346-5p, mmu-miR-466m-3p, mmu-miR-7116-3p, mmu-miR-669m-5p, mmu-miR-3474, mmu-miR-494-3p, mmu-miR-466o-3p, mmu-miR-126a-3p, mmu-miR-467f, mmu-miR-1912-3p, mmu-miR-202-5p, mmu-miR-7217-5p, mmu-miR-291b-3p, mmu-miR-541-5p, mmu-miR-327, mmu-miR-450b-3p, mmu-miR-434-3p,
mmu-miR-200c-3p, mmu-miR-295-5p, mmu-miR-381-3p, mmu-miR-17-3p, mmu-miR-150-5p, mmu-miR-433-3p, mmu-miR-208a-5p, mmu-miR-511-3p, mmu-miR-486b-5p, mmu-let-7c-5p, mmu-miR-1187, mmu-miR-499-5p, mmu-miR-376b-3p, mmu-miR-129-5p, mmu-miR-3106-5p, mmu-miR-466n-5p, mmu-miR-298-5p, mmu-miR-291a-3p, mmu-miR-210-3p, mmu-miR-23a-5p, mmu-miR-181b-5p, mmu-miR-466h-5p, mmu-miR-1298-5p, mmu-miR-130b-3p, mmu-miR-467d-5p,
mmu-miR-324-5p, mmu-miR-466e-5p, mmu-miR-466p-5p, mmu-miR-346-3p, mmu-miR-451a, mmu-miR-1906, mmu-miR-146a-3p, mmu-miR-680, mmu-miR-1224-5p, mmu-miR-669o-3p, mmu-miR-188-5p, mmu-miR-93-5p, mmu-miR-18a-5p, mmu-miR-671-3p, mmu-miR-681, mmu-miR-26b-5p, mmu-miR-136-5p, mmu-miR-1192, mmu-miR-1198-5p, mmu-miR-3086-3p, mmu-miR-34a-3p, mmu-miR-302a-3p, mmu-miR-380-3p, mmu-miR-19b-3p, mmu-miR-875-5p,
mmu-miR-193b-3p, mmu-miR-665-3p, mmu-miR-103-3p, mmu-miR-143-3p, mmu-let-7a-5p, mmu-miR-301a-3p, mmu-miR-713, mmu-miR-539-5p, mmu-miR-5119, mmu-miR-412-5p, mmu-miR-19a-3p, mmu-miR-3572-3p, mmu-miR-743b-3p, mmu-miR-1199-5p, mmu-miR-669a-3p, mmu-miR-105, mmu-miR-5108, mmu-miR-202-3p, mmu-miR-669f-3p, mmu-miR-7035-3p, mmu-miR-365-3p, mmu-miR-3062-5p, mmu-miR-410-3p, mmu-miR-5135, mmu-miR-7042-3p,
mmu-miR-344e-3p, mmu-miR-1264-3p, mmu-miR-7b-5p, mmu-miR-30e-5p, mmu-miR-290a-5p, mmu-miR-3067-5p, mmu-miR-3108-5p, mmu-miR-1195, mmu-miR-3102-3p, mmu-miR-706, mmu-miR-138-5p, mmu-miR-98-5p, mmu-miR-297b-5p, mmu-miR-1904, mmu-miR-344d-3p, mmu-miR-5101, mmu-miR-326-3p, mmu-miR-343, mmu-miR-297c-5p, mmu-miR-9-5p, mmu-miR-22-3p, mmu-miR-599, mmu-miR-3095-5p, mmu-miR-151-5p, mmu-miR-697,
mmu-miR-351-5p, mmu-miR-30b-5p, mmu-miR-140-5p, mmu-miR-486a-5p, mmu-miR-10a-5p, mmu-miR-204-5p, mmu-miR-143-5p, mmu-miR-17-5p, mmu-miR-380-5p, mmu-miR-466f-5p, mmu-miR-466e-3p, mmu-miR-29b-3p, mmu-miR-425-5p, mmu-miR-3088-3p, mmu-miR-29c-3p, mmu-miR-122-5p, mmu-miR-203-3p, mmu-miR-155-5p, mmu-miR-712-5p, mmu-miR-3105-3p, mmu-miR-27a-3p, mmu-miR-370-3p, mmu-miR-495-3p, mmu-miR-412-3p, mmu-miR-292a-5p,
mmu-miR-466l-3p, mmu-miR-127-3p, mmu-miR-467a-5p, mmu-miR-324-3p, mmu-miR-1970, mmu-miR-532-3p, mmu-miR-466q, mmu-miR-34b-5p, mmu-miR-145a-5p, mmu-miR-192-5p, mmu-miR-297a-5p, mmu-miR-1907, mmu-miR-200b-3p, mmu-miR-743a-3p, mmu-miR-466l-5p, mmu-miR-20b-5p, mmu-miR-133a-5p, mmu-miR-186-5p, mmu-miR-128-3p, mmu-miR-7233-3p, mmu-miR-1928, mmu-miR-874-3p, mmu-miR-101b-3p, mmu-miR-3087-3p, mmu-miR-208a-3p,
mmu-miR-505-5p, mmu-miR-222-3p, mmu-miR-322-5p, mmu-miR-2861, mmu-miR-488-3p, mmu-miR-1897-5p, mmu-miR-6951-3p, mmu-miR-3473c, mmu-miR-664-3p, mmu-miR-3470b, mmu-miR-362-3p, mmu-miR-466i-5p, mmu-miR-7013-3p, mmu-miR-203-5p, mmu-miR-135a-2-3p, mmu-miR-504-5p, mmu-miR-129-2-3p, mmu-miR-709, mmu-miR-23a-3p, mmu-miR-466d-5p, mmu-miR-669c-3p, mmu-miR-362-5p, mmu-miR-598-3p, mmu-miR-452-3p, mmu-miR-335-3p,
mmu-miR-376c-3p, mmu-miR-669a-3-3p, mmu-miR-3085-3p, mmu-miR-804, mmu-miR-1892, mmu-miR-196a-5p, mmu-miR-124-5p, mmu-let-7b-5p, mmu-miR-149-5p, mmu-miR-331-3p, mmu-miR-3103-3p, mmu-miR-26a-5p, mmu-miR-466i-3p, mmu-miR-1894-5p, mmu-miR-142a-5p, mmu-miR-211-5p, mmu-miR-7648-5p, mmu-miR-374b-5p, mmu-miR-101a-3p, mmu-miR-337-3p, mmu-miR-669b-5p, mmu-miR-342-3p, mmu-miR-1943-5p, mmu-miR-148a-3p, mmu-miR-106b-5p,
mmu-miR-6344, mmu-miR-466k, mmu-miR-15b-5p, mmu-miR-34a-5p, mmu-miR-181a-5p, mmu-miR-3473d, mmu-miR-5127, mmu-miR-467c-5p, mmu-miR-30c-5p, mmu-miR-27b-3p, mmu-miR-3082-3p, mmu-miR-141-3p, mmu-miR-29b-2-5p, mmu-miR-199a-3p, mmu-miR-125b-1-3p, mmu-miR-28a-5p, mmu-miR-3969, mmu-miR-214-3p, mmu-miR-5125, mmu-miR-568, mmu-miR-223-3p, mmu-miR-139-5p, mmu-miR-497a-5p, mmu-miR-1948-3p, mmu-miR-144-3p,
mmu-miR-3098-3p, mmu-miR-297b-3p, mmu-miR-34c-5p, mmu-miR-335-5p, mmu-miR-3100-5p, mmu-miR-221-3p, mmu-miR-132-3p, mmu-miR-7026-5p, mmu-miR-3065-5p, mmu-miR-30d-5p, mmu-miR-329-3p, mmu-miR-466n-3p, mmu-miR-323-3p, mmu-miR-124-3p, mmu-miR-539-3p, mmu-miR-883b-5p, mmu-miR-687, mmu-miR-546, mmu-miR-20a-5p, mmu-miR-449a-5p, mmu-miR-3064-5p, mmu-miR-466a-5p, mmu-miR-7a-5p, mmu-miR-1a-3p, mmu-miR-5107-5p,
mmu-miR-21a-5p, mmu-miR-384-3p, mmu-miR-29a-3p, mmu-miR-184-3p, mmu-miR-3110-5p, mmu-miR-882, mmu-miR-350-3p, mmu-miR-129-1-3p, mmu-miR-3069-3p, mmu-miR-146a-5p, mmu-miR-217-5p, mmu-miR-466j, mmu-miR-24-3p, mmu-miR-1952, mmu-miR-466m-5p, mmu-miR-3089-5p, mmu-miR-34b-3p, mmu-miR-10b-5p, mmu-miR-23b-3p, mmu-miR-1983, mmu-miR-146b-5p, mmu-miR-467g, mmu-miR-582-5p, mmu-miR-3099-3p, mmu-miR-455-3p,
mmu-miR-216b-5p, mmu-miR-374c-5p, mmu-miR-338-3p, mmu-miR-145b, mmu-miR-503-5p, mmu-miR-466a-3p, mmu-miR-758-3p, mmu-miR-294-5p, mmu-miR-126a-5p, mmu-miR-369-3p, mmu-miR-669m-3p, mmu-miR-692, mmu-miR-3112-5p, mmu-miR-137-3p, mmu-miR-378a-3p, mmu-miR-195a-5p, mmu-miR-206-3p, mmu-miR-3084-3p, mmu-miR-152-3p, mmu-miR-190a-5p, mmu-miR-466d-3p, mmu-miR-6951-5p, mmu-miR-15a-5p, mmu-miR-1929-5p, mmu-miR-1896,
mmu-miR-375-3p, mmu-miR-741-3p, mmu-miR-6927-3p, mmu-miR-31-5p, mmu-miR-205-5p, mmu-miR-429-3p, mmu-miR-5126, mmu-miR-674-5p, mmu-miR-340-5p, mmu-miR-3090-5p, mmu-miR-694, mmu-miR-216a-5p, mmu-miR-301b-3p, mmu-miR-590-3p, mmu-miR-125b-5p, mmu-miR-182-5p, mmu-miR-679-5p, mmu-miR-208b-3p, mmu-miR-696, mmu-miR-690, mmu-miR-3473a, mmu-miR-16-5p, mmu-miR-142a-3p, mmu-miR-200a-3p, mmu-miR-339-5p,
mmu-miR-377-3p, mmu-miR-3963, mmu-miR-6945-3p, mmu-miR-471-3p, mmu-miR-33-5p, mmu-miR-133a-3p
